# leukocyte

Organism: Homo sapiens
Source: Harmonizome dataset GeneRIF Biological Term Annotations
Set type: biological term
Association: gene-biological term associations from literature-supported statements describing functions of genes
Measurement: association by literature curation

Any of the blood cells that are colorless, lack hemoglobin, contain a nucleus, and include the lymphocytes, monocytes, neutrophils, eosinophils, and basophils. (BRENDA Tissue and Enzyme Source Ontology, BTO_0000751)

Genes (339):
MAPK14, ITGB1, GLA, NDUFS1, CD9, ENTPD1, PTPRC, VEGFA, SH3BP2, GPSM1, ROPN1, BDKRB1, SIGLEC5, CD93, CCL2, CCR2, TERC, ACKR1, PROC, LYZ, TRIO, AGT, EGFR, CRYAB, HLA-A,
ITGAL, NCF1C, PARVG, ARHGDIA, ADAM10, CSK, TLR3, IDUA, CD83, ITGAX, TGFB1, CFB, PADI2, KL, CTSG, CXCL11, F3, BSG, PIK3CB, SMARCA4, ADGRG6, RHOG, HTR2A, PPBP, BTC,
SYK, IL2RA, CCL18, ADRB2, F7, NT5E, ADAM28, GZMB, PRKCA, HLA-DPA1, CX3CL1, ITGA2, LILRB2, MBOAT7, PLD2, SDC3, CIITA, SLPI, ACKR2, CD55, CYP2D6, IER3IP1, LAMP2, CYP21A2, FN1,
CXCL5, PLCG2, OSMR, TLN1, CXCR2, PTPN1, CXCL10, VCL, FPR3, ADIPOQ, TAP2, NSF, FLT4, GNAS, FPR1, GRK6, KIR2DL3, SAA1, IGF1, CXCL1, TP53, AZU1, KCNMB1, PTHLH, SERPINA1,
LAT, GATA3, TLR4, CTNNA1, HLA-DRB1, LDB2, KIR2DL4, STAB1, PLG, JAK2, FAS, THBD, SPP1, CD300LF, SELPLG, SELE, TERT, KIR3DL1, PI3, PIK3CD, TAPBP, INSR, RAP1A, LILRB1, PSTPIP1,
KCNMA1, CHRM3, LCP2, IL15, IL12A, IL4, UCP2, MPO, ADAM17, LGALS2, GNGT1, MSN, UMOD, THY1, MMP9, CD40LG, INS, SFTPD, S100A9, CPN1, CORO1A, ABL1, IL1B, TBX21, IL10,
PLD1, FERMT3, PLA2G2A, EZR, SELP, TAP1, ICAM1, VWF, NOS3, NOS1, TNF, CD38, CRP, GNB1, LGALS9, ELANE, HLA-G, CCL4, VCAN, CD1B, CCR4, FOS, NEWENTRY, XRCC3, KLF2,
TXN, MMP2, HLA-B, PLVAP, TXNIP, IL17A, ADAMTS13, HLA-DQB1, ST6GALNAC2, ITGB3, ENG, SNX20, CTSS, RLN1, MAPK1, SELL, CD47, ITGA2B, SERPINB1, CHRNA7, NOX1, IGF2, CCR1, APOE, P2RY12,
ICAM3, SIPA1, NPY, CSF2, CR1, XRN2, NCF1, MAPK3, BACE1, CYP2B6, CTNND1, ITGAV, S100A8, ITGAM, ACTN4, WDR26, CDH5, STN1, ILK, MAS1, ABCA1, RDX, JAML, AOC3, IDO1,
PDIA2, NFKB1, NPPC, LILRB4, CPB2, MAPK8, CHI3L1, TNFSF13B, CD44, HCK, TNFRSF1A, NTN1, ALCAM, SPHK1, IL6, FCAR, JAM3, PON1, KRAS, PTK2B, CFP, POMC, CYTH1, ANXA1, HMGB1,
AIFM1, VCAM1, FGD2, SOD1, KCNK2, LAT2, P2RY1, CALR, SPN, GP1BA, PTPN22, IFNG, NR3C1, CD14, COMT, SLC6A4, SHC1, JUN, SLC35C1, FCGR2A, FPR2, F2R, LCK, RARRES2, TNFSF10,
ADAM15, CERK, CTTN, PTPRJ, ROCK1, FASLG, F5, GLUD1, LECT2, GRN, ITGB2, CD46, HLA-DOA, MIR31, CTLA4, ACTN1, IL18, NOS2, P2RX7, FMNL1, ADGRE5, CXCL12, IKZF1, RAPGEF3, PIP5K1B,
ITGA4, LCN2, CXCR4, LGALS4, SIRPA, TLR2, ACE2, PLAUR, MAST4, MAPK9, TNFRSF6B, MLANA, ICAM4, RGMA, MMP14, CYP4V2, MYH9, CD80, RXFP1, CCL7, HLA-C, HLA-DRB3, CD40, RBP4, XCL1,
VEGFC, PECAM1, CCL5, CXCL8, CSF3, NPPB, LGALS1, F11R, QTMAN, CD36, HLA-E, ANXA8, NOTCH4, HAVCR2
